Organism: Mus musculus
Source: Gene Ontology annotations
Aspect: biological process
Evidence codes: ISO sequence orthology; ISS sequence or structural similarity

Genes annotated directly (3):
- Apoa1 (apolipoprotein A-I): involved in, ISS; ISO
- Apoa2 (apolipoprotein A-II): involved in, ISO
- Pdf (peptide deformylase (mitochondrial)): involved in, ISO

Further genes annotated to more specific terms (1):
Naa60

GO term: peptidyl-methionine modification
The modification of peptidyl-methionine.
Identifier: GO:0018206
Parent terms: is a protein modification process
Child terms with annotated genes: N-terminal peptidyl-methionine acetylation (1)
